Therapeutic Target Database, successful target

Drugs by highest clinical status
Approved: Aflibercept (modulator)
Phase 2: CSL346

Function: VEGF-B167 binds heparin and neuropilin-1 whereas the binding to neuropilin-1 of VEGF-B186 is regulated by proteolysis. Growth factor for endothelial cells.
Class: Growth factor
Synonyms: VRF; VEGF-related factor; VEGF-B
Gene: VEGFB
Target: Vascular endothelial growth factor B (VEGFB)
